Gene set: FXR (part 2 of 2)
Species: Homo sapiens
Database: Harmonizome dataset MotifMap Predicted Transcription Factor Targets
Description: nuclear receptor subfamily 1, group H, member 4. This gene encodes a ligand-activated transcription factor, which shares structural features in common with nuclear hormone receptor family, such as a DNA-binding domain that targets the receptor to specific DNA sequences, and a ligand-binding domain, which interacts directly with the ligand and contains a ligand-dependent transcriptional activation domain. This protein functions as a receptor for bile acids, and when bound to bile acids, regulates the expression of genes involved in bile acid synthesis and transport. Alternatively spliced transcript variants encoding different isoforms have been described for this gene. [provided by RefSeq, Aug 2011] (NCBI Entrez Gene Database, 9971)
Set type: transcription factor
Association: target gene-transcription factor associations predicted using known transcription factor binding site motifs
Measurement: association by computational motif search

Genes, continued:
MFAP3, MFF, MFGE8, MFN1, MGA, MGAT3, MGC15885, MGME1, MGRN1, MGST1, MIB1, MICAL2, MICAL3, MICOS10, MICOS10-NBL1, MICU3, MID1, MIDEAS, MIDN, MINDY4, MIR1-1, MIR1-2, MIR100HG, MIR10B, MIR1179,
MIR1193, MIR1197, MIR1205, MIR1207, MIR122, MIR1224, MIR1231, MIR124-1, MIR124-1HG, MIR124-2, MIR124-3, MIR1249, MIR1252, MIR1253, MIR1258, MIR1260B, MIR1275, MIR1278, MIR128-2, MIR1286, MIR1289-2, MIR129-1, MIR130A, MIR1322, MIR133A1,
MIR136, MIR138-1, MIR140, MIR147A, MIR148A, MIR148B, MIR152, MIR1538, MIR155HG, MIR182, MIR185, MIR190B, MIR191, MIR194-2, MIR196A1, MIR196A2, MIR199B, MIR200A, MIR200B, MIR205, MIR205HG, MIR206, MIR2114, MIR223, MIR2276,
MIR2277, MIR23AHG, MIR299, MIR300, MIR30C1, MIR30E, MIR3125, MIR3138, MIR3140, MIR3142, MIR3151, MIR3158-1, MIR3158-2, MIR3162, MIR3183, MIR31HG, MIR32, MIR320A, MIR33A, MIR3605, MIR3612, MIR3618, MIR3650, MIR3653, MIR3659,
MIR3661, MIR3666, MIR3677, MIR3679, MIR378E, MIR3911, MIR3917, MIR3935, MIR3942, MIR3960, MIR3973, MIR3976, MIR4253, MIR4254, MIR4264, MIR4268, MIR4270, MIR4271, MIR4275, MIR4279, MIR4314, MIR4318, MIR4319, MIR4329, MIR4417,
MIR4420, MIR4435-1, MIR4442, MIR4450, MIR4462, MIR4464, MIR4483, MIR4498, MIR449B, MIR4513, MIR452, MIR4530, MIR4534, MIR455, MIR4641, MIR4643, MIR4646, MIR4673, MIR4677, MIR4687, MIR4688, MIR4692, MIR4698, MIR4701, MIR4708,
MIR4722, MIR4727, MIR4728, MIR4729, MIR4734, MIR4736, MIR4740, MIR4757, MIR4761, MIR4769, MIR4772, MIR4778, MIR4785, MIR4790, MIR4791, MIR4799, MIR4803, MIR487A, MIR491, MIR496, MIR5008, MIR505, MIR5090, MIR5191, MIR5192,
MIR5197, MIR548AP, MIR548AV, MIR548H3, MIR550A1, MIR550B1, MIR5579, MIR5580, MIR5680, MIR5687, MIR569, MIR5694, MIR5698, MIR5702, MIR573, MIR574, MIR598, MIR599, MIR604, MIR614, MIR629, MIR638, MIR639, MIR645, MIR655,
MIR658, MIR661, MIR662, MIR670, MIR759, MIR802, MIR876, MIR877, MIR890, MIR9-1HG, MIR9-3HG, MIR933, MIR937, MIR942, MIR943, MIR96, MIRLET7C, MISFA, MITF, MKLN1, MKNK1, MLF1, MLH1, MLIP, MLLT3,
MLLT6, MLN, MLYCD, MMAA, MMD, MME, MMP10, MMP12, MMP16, MMP2, MMRN1, MMRN2, MNX1, MOGAT2, MON1B, MORC4, MORN4, MOXD2P, MPDU1, MPLKIP, MPPED1, MPRIP, MPST, MPZL2, MRAS,
MRLN, MROH1, MROH7, MRPL1, MRPL13, MRPL27, MRPL30, MRPL34, MRPL43, MRPL48, MRPL9, MRPS15, MRPS18C, MRPS2, MRPS22, MRPS27, MRPS30, MRPS6, MRS2, MSANTD1, MSANTD2, MSI2, MSL2, MSMB, MSN,
MST1, MSX1, MT-TA, MT4, MTCL3, MTDH, MTFP1, MTFR2, MTHFD1, MTMR10, MTMR14, MTMR8, MTMR9, MTR, MTRES1, MTSS2, MTTP, MTX2, MUC15, MUC19, MUC2, MUC3B, MUC5AC, MUSTN1, MVB12B,
MVD, MVK, MXI1, MYADM, MYB, MYCBP2, MYH1, MYH10, MYH13, MYH3, MYH9, MYL1, MYL12A, MYL12B, MYL6, MYL6B, MYLK, MYMK, MYO15B, MYO18B, MYO19, MYO1A, MYO1B, MYO1C, MYO1H,
MYO7A, MYO9A, MYO9B, MYOCD, MYOM1, MYOM3, MYOT, MYOZ1, MYRF, MYRF-AS1, MYRIP, MYT1L, MZB1, N4BP2L1, NAA11, NAA15, NAA30, NAA35, NAA40, NAA80, NAAA, NAB1, NABP1, NACA, NADK,
NAE1, NAGPA, NALCN, NALF2, NAP1L3, NARS1, NAT9, NAV1, NAV2, NAV3, NBAS, NBEA, NBEAL1, NBEAL2, NBL1, NBR1, NBR2, NCAM1, NCAN, NCCRP1, NCDN, NCF4, NCK1, NCK2, NCKAP5,
NCLN, NCOA1, NCOR2, NDC1, NDFIP2-AS1, NDN, NDRG2, NDRG4, NDST1, NDUFA11, NDUFA3, NDUFA6-DT, NDUFA8, NDUFAB1, NDUFAF6, NDUFB5, NDUFB9, NDUFS3, NDUFV2, NEAT1, NECAB3, NEFH, NEFM, NEGR1-IT1, NEK10,
NEK11, NEK6, NELFE, NELL1, NELL2, NES, NEURL4, NF1, NFASC, NFATC3, NFE2L1, NFE2L2, NFE2L3, NFKBID, NFKBIZ, NFRKB, NFX1, NFYB, NFYC, NGLY1, NHERF1, NHLH2, NHLRC4, NHS, NHSL2,
NHSL3, NID2, NIF3L1, NINL, NIPA2, NIPSNAP1, NKX2-4, NKX2-8, NLGN1, NLK, NLN, NLRC5, NLRP6, NMB, NME2, NME7, NME9, NMNAT2, NMNAT3, NNT, NOBOX, NOC3L, NOC4L, NOD2, NOL4,
NOL7, NOL8, NOLC1, NOMO3, NOP16, NOS2, NOS3, NOVA2, NPAS2, NPAS3, NPAS4, NPEPPS, NPFF, NPHP3-ACAD11, NPPA, NPPB, NPPC, NPR3, NPRL2, NPSR1, NPTX2, NPVF, NPY4R, NPY5R, NR0B1,
NR0B2, NR1H2, NR1I2, NR1I3, NR2F2, NR4A2, NR4A3, NR5A2, NR6A1, NRAD1, NRADDP, NRAS, NRAV, NRDC, NRG1, NRG2, NRG3, NRIP2, NRK, NRM, NRP1, NRSN2, NRXN3, NSD1, NSD2,
NSD3, NSDHL, NSF, NT5C3A, NT5M, NTHL1, NTN1, NTNG1, NTRK3, NTSR1, NUAK2, NUB1, NUDCD2, NUDT5, NUDT7, NUMA1, NXPE1, NXPE2, NXPH1, NXPH3, NXPH4, NYAP1, NYAP2, OAF, OBSCN,
OCIAD2, ODAD4, ODF1, ODF2, ODF2L, ODR4, OFCC1, OGDHL, OLA1, OLFM1, OLFM4, OLFML1, OLFML3, OLR1, OMA1, ONECUT1, ONECUT2, OPA1-AS1, OPLAH, OPN4, OPRM1, OPTN, OR10A6, OR10J5, OR1E1,
OR2A7, OR2AG2, OR2D3, OR2H2, OR2S2, OR3A4P, OR4C16, OR4D5, OR4Q3, OR51I2, OR52I2, OR52N4, OR5K3, OR5K4, OR5M11, OR6A2, OR6C4, OR8B4, OR8U3, OR9G4, OR9I1, ORAI1, ORMDL2, ORMDL3, OSBP,
OSBP2, OSBPL3, OSBPL7, OSBPL8, OSGEPL1, OSGIN1, OSR2, OTOA, OTOF, OTOG, OTOP2, OTUB2, OTUD1, OTX1, OVGP1, OVOL2, OXGR1, OXR1, OXSR1, OXT, OXTR, P2RX1, P2RX2, P2RX5, P2RX6,
P2RY6, P3H1, P3H4, P4HTM, PABPC1L, PACC1, PACRG-AS1, PACRGL, PACSIN3, PADI1, PAF1, PAK1IP1, PAK3, PAK4, PALM2AKAP2, PALM3, PAM16, PAPSS1, PAPSS2, PAQR4, PAQR8, PARD3, PARD3B, PARM1, PARP11,
PARP12, PARP14, PARP2, PARP6, PARPBP, PARS2, PARVB, PATJ, PAX1, PAX3, PAX6, PAX7, PAX9, PBLD, PBRM1, PBX3, PCARE, PCBP1, PCBP1-AS1, PCBP2, PCBP4, PCDH11X, PCDH12, PCDH19, PCDHGA3,
PCDHGA5, PCDHGA8, PCDHGB2, PCDHGB4, PCDHGC3, PCDHGC5, PCGF5, PCK1, PCK2, PCNX1, PCNX2, PCNX3, PCSK5, PCSK7, PDCD11, PDCD4, PDCD6IP, PDE3B, PDE4A, PDE6H, PDE7B, PDE8A, PDGFRL, PDHX, PDIA3,
PDIA5, PDK3, PDLIM3, PDLIM5, PDPK1, PDPR, PDSS1, PDXK, PDZD2, PDZK1, PDZK1IP1, PDZRN4, PEAK1, PELI3, PENK, PER1, PER2, PET100, PEX14, PEX5L, PEX6, PEX7, PFAS, PFDN4, PFKFB2,
PFKM, PFKP, PGAM1, PGAM1P5, PGAM2, PGAP4, PGBDF, PGCKA1, PGF, PGGHG, PHACTR1, PHACTR2, PHACTR3, PHB1, PHC1, PHC3, PHETA2, PHF1, PHF12, PHF21B, PHF3, PHF7, PHF8, PHKB, PHLDA3,
PHLDB1, PHLDB2, PHOSPHO2, PHOSPHO2-KLHL23, PHTF1, PHYHD1, PHYHIPL, PI16, PI3, PI4K2A, PI4KA, PIANP, PIBF1, PICALM, PIEZO1, PIGC, PIGG, PIGQ, PIH1D1, PIK3C2A, PIK3CG, PIK3R1, PIK3R3, PILRA, PIM1,
PIM2, PINLYP, PINX1, PIP4K2C, PIP5K1C, PITPNA, PITX3, PKD1L1, PKD2L2, PKHD1L1, PKIA, PKLR, PKN3, PKNOX2, PKP1, PKP2, PKP3, PKP4, PLA1A, PLA2G12B, PLA2G15, PLA2G2D, PLA2G2E, PLA2G2F, PLA2G4B,
PLA2G5, PLA2G6, PLA2G7, PLAA, PLAAT2, PLAAT3, PLAC9, PLAT, PLAUR, PLBD1, PLCB4, PLCD4, PLCE1-AS1, PLCG1, PLCH2, PLCL1, PLEKHA1, PLEKHA7, PLEKHA8, PLEKHD1, PLEKHG1, PLEKHG2, PLEKHG3, PLEKHG6, PLEKHG7,
PLEKHH2, PLEKHM1, PLEKHM2, PLEKHO1, PLEKHO2, PLIN1, PLIN5, PLK5, PLPBP, PLPPR4, PLS1, PLS3, PLXDC2, PLXNA1, PLXNA4, PMFBP1, PML, PMM1, PNKD, PNKP, PNMT, PNOC, PNP, PNPLA1, PNPLA5,
PNPLA6, PNPLA8, POC1B-GALNT4, POGK, POGZ, POLA2, POLD3, POLL, POLM, POLR1A, POLR1B, POLR1C, POLR3G, POLR3GL, POMGNT1, POMT2, PON3, POP1, POR, PORCN, POU2F1, POU2F2, POU2F3, POU3F4, POU6F2,
PP12613, PPAN, PPAN-P2RY11, PPARA, PPARGC1A, PPEF1, PPFIA1, PPFIA2, PPFIA3, PPFIA4, PPFIBP1, PPFIBP2, PPIB, PPIC, PPIF, PPIL1, PPIL6, PPM1K, PPP1CA, PPP1R12B, PPP1R16B, PPP1R17, PPP1R2C, PPP1R3F, PPP1R42,
PPP2R1A, PPP2R2A, PPP2R3A, PPP2R5D, PPP2R5E, PPP3CA-DT, PPP3R2, PPP4R1L, PPP6R1, PPTC7, PPY, PRAME, PRDM10, PRDM13, PRDM16, PRDM6, PRDX3, PRICKLE2-AS1, PRICKLE2-AS2, PRKAA2, PRKAB2, PRKAG2, PRKAR1A, PRKCB, PRKCD,
PRKCH, PRKCQ-AS1, PRKCZ, PRKG1, PRL, PRLR, PRM3, PRMT1, PRMT2IP, PRMT3, PRMT8, PRND, PRODH, PROKR1, PROM2, PRPF38B, PRPSAP2, PRR16, PRR3, PRR5, PRR5L, PRR9, PRRC2B, PRSS21, PRSS45P,
PRSS46P, PRSS53, PRSS54, PRSS55, PRTFDC1, PRUNE1, PRUNE2, PRX, PSD4, PSMA6, PSMB3, PSMB9, PSMC1, PSMD1, PSMD11, PSPN, PSRC1, PSTPIP1, PTCH1, PTER, PTGFR, PTGFRN, PTGR1, PTGS1, PTK2B,
PTMA, PTMS, PTN, PTPDC1, PTPMT1, PTPN11, PTPN2, PTPN5, PTPRA, PTPRE, PTPRF, PTPRG-AS1, PTPRJ, PTPRK, PTPRN, PTPRO, PTPRQ, PTPRU, PTPRVP, PTS, PURG, PVT1, PXDNL, PYCR2, PYROXD2,
PZP2P, QARS, QRFP, QRICH2, R3HCC1L, RAB10, RAB11FIP2, RAB15, RAB21, RAB24, RAB30, RAB31, RAB38, RAB7A, RAB8A, RAB9A, RABEP1, RABEP2, RACK1, RAD23A, RAD51B, RAD51D, RAD51L3-RFFL, RAD54L2, RAG1,
RAI1, RAI14, RALA, RALB, RALGAPA2, RALGDS, RALGPS2, RAMP2, RANBP1, RANBP3, RAP1A, RAP1GAP, RAPGEF2, RAPGEF4, RAPGEF5, RAPGEF6, RAPH1, RARA, RARG, RASAL1, RASAL3, RASEF, RASGRF2, RASGRP2, RASIP1,
RASL11A, RASL11B, RASSF1, RASSF5, RASSF7, RAVER1, RAX, RBBP7, RBBP8, RBBP8NL, RBFOX3, RBM12B, RBM17, RBM20, RBM23, RBM28, RBM6, RBMS1, RBMX2, RBP1, RBP5, RBPJ, RBPMS, RBPMS2, RBSN,
RCAN3, RCL1, RDH10, REDIC1, REEP2, REG4, RELT, REM2, REPIN1, RERE, RET, RETREG3, REXO6P, RFFL, RFX3, RFX4, RGMB, RGP1, RGS1, RGS10, RGS17, RGS19, RGS3, RGS4, RGS8,
RHBDF1, RHBDF2, RHO, RHOBTB1, RHOC, RHOG, RHOQ, RHOT2, RIBC1, RILPL1, RIMKLA, RIMKLB, RIMS1, RIN3, RIOX2, RIPOR1, RIPOR2, RIPOR3, RLBP1, RLIG1, RMDN2, RMI1, RMP64, RMST, RNASE1,
RNASE12, RNASE13, RNASE4, RNASEK-C17orf49, RND2, RNF115, RNF123, RNF133, RNF139, RNF14, RNF141, RNF167, RNF181, RNF182, RNF187, RNF215, RNF216-IT1, RNF222, RNF25, RNF26, RNF31, RNFT1, RNU6-16P, RNU6-28P, RNU6-31P,
ROBO2, ROBO3, ROBO4, ROGDI, ROPN1, ROR2, RORB, RPAP2, RPGRIP1L, RPH3A, RPIA, RPL10, RPL10A, RPL11, RPL18, RPL19, RPL26L1, RPL27, RPL28, RPL3, RPL36A, RPL36A-HNRNPH2, RPLP1, RPP25, RPRD1B,
RPRD2, RPRM, RPS14P3, RPS27L, RPS28, RPS3A, RPS6, RPS6KA1, RPS6KA4, RPS6KA6, RPS6KC1, RPS6KL1, RPUSD2, RPUSD3, RRAD, RRBP1, RREB1, RRP12, RRP9, RSAD2, RSPH14, RSPO1, RSPO3, RSPO4, RTKN,
RTL10, RTL4, RTP2, RUFY3, RUFY4, RUMY4, RUNDC1, RUNX1, RUNX1T1, RUNX2, RUSC2, RUVBL2, RXFP4, RXRB, RXRG, RYK, RYR2, S100A1, S100A11, S100A16, S100A4, SACK1C, SACK1F, SACK1G, SAFB,
SALL1, SAMD11, SAMD14, SAMD3, SAMD4A, SAMD7, SAMSN1-AS1, SAP25, SARDH, SARM1, SARS2, SART3, SASH3, SAT1, SAXO5, SAYSD1, SBF2, SBNO2, SBSPON, SCAF11, SCAF4, SCAMP1, SCAMP2, SCAMP5, SCAND1,
SCARA5, SCARB1, SCARNA17, SCARNA18, SCARNA21, SCARNA23, SCARNA6, SCD5, SCEL, SCGB1D1, SCGB1D2, SCHIP1, SCMH1, SCN11A, SCN1B, SCN5A, SCN9A, SCNN1D, SCOC, SCP2D1, SCRIB, SCUBE1, SDC1, SDC2, SDF4,
SDHAF3, SDHAP1, SDHC, SDK1, SDS, SEC11C, SEC13, SEC14L1, SEC14L2, SEC14L5, SEC22A, SEC24A, SEC24C, SEC61A1, SECISBP2L, SEL1L2, SELENOI, SELENOO, SELENOS, SELENOV, SEM1, SEMA3A, SEMA3B, SEMA3C, SEMA3F,
SEMA3G, SEMA4A, SEMA4B, SEMA4G, SEMA5B, SENP8, SEPTIN1, SEPTIN9, SERGEF, SERPINA1, SERPINA5, SERPINA9, SERPINB2, SERPINC1, SERPIND1, SERPINE1, SERPINE3, SERPINH1, SERPINI1, SERTAD4BP, SETBP1, SETD5, SEZ6, SF1, SF3B4,
SFMBT2, SFN, SFR1, SFRP1, SFTPA1, SFTPB, SFTPD, SFXN5, SGCA, SGCE, SGK3, SGPL1, SGPP2, SGSM1, SH2B1, SH2B3, SH2D2A, SH2D3C, SH2D4B, SH3BP1, SH3GL2, SH3RF2, SH3TC2, SHANK1, SHANK2,
SHARPIN, SHB, SHISA6, SHISA8, SHMT2, SHPRH, SHROOM3, SIAH3, SIDT1, SIGLEC1, SIGLEC15, SIK2, SIM2, SIRAL1, SIRPA, SIRPB2, SIRPD, SIRT2, SIRT7, SKAP2, SKIC8, SLA, SLA2, SLAIN1, SLAIN2,
SLAMF1, SLAMF9, SLC10A1, SLC11A2, SLC12A1, SLC12A2, SLC12A3, SLC12A4, SLC12A5, SLC12A8, SLC12A9, SLC13A5, SLC14A2, SLC16A10, SLC16A13, SLC16A3, SLC16A5, SLC16A9, SLC17A3, SLC17A4, SLC17A7, SLC1A1, SLC1A2, SLC1A3, SLC1A7,
SLC22A12, SLC22A15, SLC22A17, SLC22A23, SLC22A25, SLC22A4, SLC22A5, SLC22A7, SLC22A8, SLC22A9, SLC23A3, SLC24A1, SLC24A2, SLC24A3, SLC24A4, SLC24A5, SLC25A1, SLC25A13, SLC25A22, SLC25A25, SLC25A28, SLC25A3, SLC25A32, SLC25A34, SLC25A35,
SLC25A36, SLC25A4, SLC25A42, SLC25A48, SLC25A5, SLC26A10P, SLC26A4, SLC26A6, SLC27A2, SLC27A4, SLC2A13, SLC2A4, SLC2A5, SLC30A3, SLC30A9, SLC31A1, SLC35A2, SLC35A5, SLC35B1, SLC35B3, SLC35D3, SLC35D4, SLC35F2, SLC36A1, SLC36A4,
SLC37A1, SLC37A2, SLC37A3, SLC38A3, SLC38A6, SLC39A13, SLC39A14, SLC3A1, SLC40A1, SLC43A1, SLC43A2, SLC44A2, SLC44A5, SLC46A1, SLC47A1, SLC49A3, SLC49A4, SLC4A3, SLC4A4, SLC4A5, SLC4A8, SLC51A, SLC52A2, SLC5A1, SLC5A12,
SLC5A3, SLC5A6, SLC5A9, SLC61A1, SLC6A1, SLC6A1-AS1, SLC6A12, SLC6A13, SLC6A17, SLC6A2, SLC6A20, SLC6A5, SLC6A9, SLC7A10, SLC7A13, SLC7A2, SLC7A4, SLC7A6, SLC7A9, SLC8A1, SLC8A3, SLC9A4, SLC9A6, SLC9A7, SLC9A8,
SLC9A9, SLC9A9-AS1, SLCO1A2, SLCO1C1, SLCO2A1, SLCO2B1, SLCO3A1, SLCO4A1, SLED1, SLIT1, SLIT2, SLIT3, SLITRK4, SLK, SLMAP, SLU7, SLX4IP, SMAD3, SMAD4, SMAP1, SMAP2, SMARCA4, SMARCC2, SMC4, SMC6,
SMCHD1, SMCO2, SMG9, SMIM20, SMIM5, SMKR1, SMNDC1, SMPD1, SMS, SMTN, SMYD1, SNAI3, SNAP29, SNAPC4, SNCAIP, SNCAIP-AS3, SNCB, SNCG, SNED1, SNHG4, SNORA1, SNORA13, SNORA22, SNORA2C, SNORA30,
SNORA38, SNORA40, SNORA49, SNORA58, SNORA67, SNORA74B, SNORA84, SNORA9, SNORD102, SNORD103A, SNORD103C, SNORD112, SNORD114-7, SNORD123, SNORD41, SNORD46, SNORD49A, SNORD56, SNORD61, SNORD63, SNORD74, SNORD78, SNORD81, SNRPA, SNRPB2,
SNRPE, SNTB1, SNTG1, SNX22, SNX24, SNX27, SNX33, SNX5, SOAT2, SOCS3, SOCS4, SOCS7, SOD3, SOFU1, SOHLH1, SOHLH2, SON, SORBS1, SORBS2, SORBS3, SORCS1, SORCS2, SORL1, SOS1, SOST,
SOWAHD, SOX10, SOX12, SOX17, SOX18, SOX2, SOX2-OT, SOX5, SOX7, SOX8, SP140, SP5, SP6, SPA17, SPACA5, SPAG8, SPAST, SPATA13, SPATA20, SPATA31G1, SPATA32, SPATA4, SPATA46, SPATA8-AS1, SPATA9,
SPATC1, SPATS2, SPDYC, SPECC1, SPEG, SPEM2, SPHK1, SPI1, SPIN1, SPINDOC, SPINK14, SPINT1, SPINT2, SPNS1, SPO11, SPOCD1, SPOCK1, SPOCK2, SPON1, SPRED2, SPRR1B, SPRR3, SPRYD3, SPSB1, SPTAN1,
SPTBN2, SPTBN4, SQSTM1, SRC, SRCIN1, SREBF2, SRGAP1, SRGAP2, SRGAP2B, SRI, SRM, SRPK3, SRPX2, SRRM1, SRRM3, SRSF3, SS18L1, SSBP3, SSC5D, SSH1, SSR2, SSRP1, ST7, ST7-OT4, ST8SIA1,
ST8SIA3, STAB1, STAG2, STAMBPL1, STARD13, STARD7, STARD8, STAT1, STAT5A, STAU2, STC1, STEAP3, STIM1, STIMATE, STK11, STK16, STK26, STK35, STK38L, STK39, STMN4, STOM, STON2, STOX1, STOX2,
STPG3, STPG4, STRA6, STRADA, STRADB, STS, STT3A, STX11, STX4, STX5, STXBP2, STXBP5-AS1, SUCLG2, SUCNR1, SUCO, SUGP1, SULF2, SULT1B1, SULT6B1, SUN2, SUN3, SUOX, SUPT5H, SURF1, SVEP1,
SYCE1, SYCE1L, SYCP2, SYN1, SYNCRIP, SYNDIG1L, SYNE1, SYNE2, SYNGAP1, SYNGR1, SYNGR3, SYNJ2, SYNPO, SYNPR, SYPL2, SYT1, SYT13, SYT17, SYT6, SYT8, SYT9, SZT2, TAB1, TAB2, TAC4,
TACC1, TACC2, TAF1, TAF11, TAF12, TAF1C, TAF1D, TAF7L, TAF8, TAFA5, TAGAP, TAGLN, TAMALIN, TAMM41, TANC1, TANGO2, TANK, TAOK2, TAPBP, TAPBPL, TARBP2, TARP, TAS1R2, TAS2R3, TAS2R38,
TAS2R8, TASP1, TAT, TAX1BP3, TBATA, TBC1D1, TBC1D10C, TBC1D14, TBC1D2, TBC1D22B, TBC1D23, TBC1D24, TBC1D2B, TBC1D30, TBC1D7, TBC1D8B, TBC1D9B, TBL1XR1, TBL3, TBP, TBPL1, TBX21, TBX4, TBXAS1, TCEA1,
TCEA2, TCEA3, TCERG1, TCF12, TCF15, TCF21, TCF23, TCF3, TCF7, TCF7L2, TCIRG1, TCP11L1, TCTN2, TCTN3, TDP2, TDRD1, TDRD10, TDRD3, TDRD9, TECPR1, TECTA, TEF, TEKT1, TENM2, TENM4,
TENT2, TENT4B, TENT5B, TENT5C, TENT5D, TES, TET2, TEX12, TEX26-AS1, TEX29, TEX35, TEX38, TEX44, TFAP2A, TFB1M, TFCP2, TFDP2, TFDP3, TFE3, TFEB, TFF2, TGFB1I1, TGFBR1, TGIF2, TGIF2-RAB5IF,
TGM1, TGM2, TGM6, TGM7, THADA, THAP12, THBS1, THBS3, THOC1, THOC2, THOC5, THRB, THRB-AS1, THRSP, THSD4, THTPA, TIA1, TIAM1, TIAM2, TIE1, TIFAB, TIMD4, TIMM17A, TIMM44, TINAG,
TIPIN, TJAP1, TJP2, TLCD3B, TLCD4, TLCD5, TLE1, TLE2, TLE3, TLN1, TLN2, TLNRD1, TLR10, TLX2, TM9SF4, TMC6, TMC7, TMCC2, TMCO5B, TMEFF1, TMEM105, TMEM106C, TMEM115, TMEM132B, TMEM132E,
TMEM134, TMEM140, TMEM143, TMEM145, TMEM147, TMEM163, TMEM164, TMEM169, TMEM170B, TMEM171, TMEM175, TMEM181, TMEM182, TMEM201, TMEM208, TMEM215, TMEM225, TMEM230, TMEM232, TMEM239, TMEM248, TMEM252, TMEM253, TMEM258, TMEM270,
TMEM277P, TMEM35A, TMEM37, TMEM38A, TMEM43, TMEM44, TMEM52, TMEM53, TMEM62, TMEM63A, TMEM63B, TMEM69, TMEM72, TMEM74, TMEM86B, TMEM87B, TMEM8B, TMEM9, TMEM92, TMEM95, TMEM97, TMIE, TMOD1, TMOD3, TMPRSS11BNL,
TMPRSS11E, TMPRSS13, TMPRSS4, TMPRSS7, TMSB10, TMT1A, TMTC4, TNFAIP2, TNFAIP3, TNFAIP8, TNFRSF11A, TNFRSF11B, TNFRSF13C, TNFRSF18, TNFRSF1A, TNFRSF25, TNFRSF8, TNFSF18, TNFSF4, TNFSF8, TNIK, TNIP1, TNK2, TNKS, TNNI2,
TNNT2, TNP2, TNR, TNRC18, TNS1, TNS2, TOB2, TOGARAM2, TOMM40, TOMM5, TOR1AIP2, TOR1B, TOR4A, TOX2, TP53, TP53I13, TP53INP2, TP53TG5, TPCN1, TPGS2, TPH1, TPH2, TPM2, TPP1, TPRG1,
TPT1, TRA, TRABD2B, TRAC, TRADD, TRAF3IP2-AS1, TRAF3IP3, TRAF4, TRAF6, TRAPPC1, TRAPPC13, TRAPPC2L, TRDC, TRDMT1, TREX2, TRGC2, TRIB1, TRIM11, TRIM16, TRIM21, TRIM3, TRIM32, TRIM36, TRIM41, TRIM54,
TRIM69, TRIM72, TRIM73, TRIM9, TRIML1, TRIOBP, TRIP10, TRIP11, TRMT1, TRPC2, TRPC4AP, TRPC5, TRPC7, TRPM1, TRPM2, TRPM3, TRPM8, TRPV3, TRUB2, TSACC, TSC1, TSC2, TSC22D1, TSEN54, TSGA13,
TSHB, TSHZ1, TSHZ3, TSKS, TSLP, TSPAN11, TSPAN13, TSPAN18, TSPAN31, TSPAN5, TSPAN7, TSPOAP1-AS1, TSSK4, TTBK1, TTC16, TTC21B, TTC23L, TTC24, TTC28-AS1, TTC34, TTC36, TTC39A, TTC39B, TTC39C, TTC7A,
TTC7B, TTC9B, TTK, TTLL10, TTLL3, TTLL9, TTN, TTR, TTYH2, TTYH3, TUB, TUBA8, TUBB2A, TUBB3, TUBGCP4, TUBGCP6, TUFT1, TUSC2, TUSC7, TUT7, TVP23C, TWIST1, TXNL1, TXNRD2, TYK2,
TYMP, TYROBP, TYRP1, U2AF1L4, UBA1, UBA6, UBAP2, UBAP2L, UBE2D1, UBE2E1, UBE2M, UBE2R2, UBE2T, UBE2U, UBE3B, UBE3C, UBN2, UBR4, UBTF, UBXN2A, UBXN4, UCHL3, UCMA, UFM1, UHMK1,
UIMC1, ULK1, UMOD, UMODL1, UNC45A, UNC45B, UNC50, UNC5A, UNC5B-AS1, UNC5C, UNC5D, UNC80, UPB1, UPF1, UPK1B, UPRT, UQCC5, UQCRC2, USH1C, USHBP1, USO1, USP1, USP11, USP13, USP25,
USP35, USP37, USP53, USP8, UTP25, UTS2B, UVRAG, UXS1, UXT, VASH1, VASN, VCAN, VEGFA, VEZT, VIL1, VMA12, VMA21, VMA22, VMO1, VPREB1, VPREB3, VPS13A-AS1, VPS13C, VPS13D, VPS33A,
VPS35L, VPS45, VPS50, VPS52, VSIG1, VSIG2, VSTM1, VSX2, VWA2, VWA3A, WASF1, WASF3, WASHC2C, WBP1L, WBP2, WBP4, WDFY3-AS2, WDFY4, WDR17, WDR36, WDR38, WDR45, WDR46, WDR55, WDR7,
WDR73, WDR75, WDR81, WDR86, WDR90, WDR97, WEE2-AS1, WFDC13, WFDC2, WIPF1, WIPF2, WIPF3, WNK2, WNK4, WNT16, WNT3, WNT5B, WNT6, WNT8A, WNT9B, WSB2, WSCD2, WTAP, WWC1, WWC2,
WWP1, WWP2, WWTR1-AS1, XDH, XKR7, XKR8, XKR9, XPNPEP3, XPO6, XRN2, XXYLT1-AS2, XYLB, YAP1, YBX3, YIF1A, YJEFN3, YJU2, YPEL3, YTHDC2, YWHAH, YY1, ZACN, ZBTB12, ZBTB16, ZBTB20,
ZBTB22, ZBTB24, ZBTB33, ZBTB34, ZBTB35, ZBTB37, ZBTB43, ZBTB47, ZBTB48, ZBTB49, ZBTB7C, ZBTB9, ZC2HC1C, ZC3H10, ZC3H11D, ZC3H12A, ZC3H13, ZC3H6, ZCCHC24, ZCCHC4, ZDHHC1, ZDHHC17, ZDHHC5, ZDHHC8, ZEB2,
ZFAT, ZFHX4, ZFP3, ZFP36L1, ZFP91, ZFP91-CNTF, ZFPM2, ZFTRAF1, ZFYVE26, ZFYVE28, ZG16, ZG16B, ZHX2, ZIC3, ZKSCAN1, ZMIZ1, ZMIZ2, ZMYM3, ZMYND10, ZMYND11, ZNF2, ZNF219, ZNF235, ZNF24, ZNF248,
ZNF263, ZNF275, ZNF277, ZNF280D, ZNF282, ZNF335, ZNF365, ZNF366, ZNF382, ZNF383, ZNF384, ZNF385C, ZNF410, ZNF420, ZNF423, ZNF436-AS1, ZNF446, ZNF449, ZNF454, ZNF473, ZNF48, ZNF507, ZNF512, ZNF518B, ZNF521,
ZNF527, ZNF532, ZNF541, ZNF568, ZNF576, ZNF592, ZNF609, ZNF618, ZNF629, ZNF638, ZNF639, ZNF646, ZNF662, ZNF672, ZNF683, ZNF684, ZNF74, ZNF764, ZNF774, ZNF800, ZNF827, ZNF860, ZNRF1, ZP2, ZPBP2,
ZSCAN2, ZSCAN20, ZSWIM3, ZUP1, ZYG11B, ZZEF1
